Phenotype: desynapsis defective
Species: Caenorhabditis elegans
Database: WormBase phenotype annotations
Description: Animals exhibit defects in the asymmetric diassembly of the synaptonemal complex during progression through meiosis.
Identifier: WBPhenotype:0001815
Parent terms: is a meiotic chromosome organization variant

Genes whose perturbation gives this phenotype (3):
- K12C11.1 (Peptidase M24 domain-containing protein;Xaa-Pro dipeptidase): (allele) WBPaper00032296
- zhp-3 (Zip homologous protein 3): (allele) WBPaper00032296
- smo-1 (Small ubiquitin-related modifier): (allele) WBPaper00032296
